# GOBP_PRIMARY_AMINO_COMPOUND_BIOSYNTHETIC_PROCESS

Organism: Mus musculus
Source: MSigDB 2026.2.Mm, GO biological process

primary amino compound biosynthetic process

Members (7):
Tph2 Cyp2d22 Cyp2d26 Ddc Tph1 Fev Gch1

Exact source: GO:1901162
